GO term: 1,4-alpha-glucan branching enzyme activity
Species: Bos taurus
Database: Gene Ontology annotations
Description: Catalysis of the transfer of a segment of a (1->4)-alpha-D-glucan chain to a primary hydroxyl group in a similar glucan chain.
Identifier: GO:0003844
Synonyms: 1,4-alpha-D-glucan:1,4-alpha-D-glucan 6-alpha-D-(1,4-alpha-D-glucano)-transferase activity; 1,4-glucan-6-(1,4-glucano)-transferase activity
Parent terms: is a hexosyltransferase activity
Aspect: molecular function
Evidence codes: IBA biological aspect of ancestor; IEA electronic annotation

Genes annotated directly (1):
- GBE1 (1,4-alpha-glucan branching enzyme 1): enables, IEA; IBA
